# abnormal blood cell morphology/development

Organism: Mus musculus
Source: Mouse Genome Informatics, Mammalian Phenotype annotations of single-gene genotypes
Further genes annotated only to more specific terms: 983

any structural anomaly of any of the cells found in the blood or hematopoietic organ

Genes whose perturbation gives this phenotype (22):
- Gata2 (GATA binding protein 2): Gata2<tm1Mym>/Gata2<tm1Mym> PMID:12689939
- Kmt2a (lysine (K)-specific methyltransferase 2A): Kmt2a<tm1(AFF1)Ksy>/Kmt2a<+> PMID:16551973; Kmt2a<tm2(MLLT3)Thr>/Kmt2a<tm2(MLLT3)Thr> PMID:16551973; Kmt2a<tm1.1Mlc>/Kmt2a<tm1.1Mlc> PMID:21670200
- Smap1 (small ArfGAP 1): Smap1<tm1.1Sata>/Smap1<tm1.1Sata> PMID:23434593
- Csf1r (colony stimulating factor 1 receptor): Csf1r<tm1Ers>/Csf1r<tm1Ers> PMID:11756160
- Arsb (arylsulfatase B): Arsb<tm1Cptr>/Arsb<tm1Cptr> PMID:8710849
- Tcf3 (transcription factor 3): Tcf3<tm1Cmu>/Tcf3<tm1Cmu> PMID:8001125
- Krt1 (keratin 1): Krt1<tm1Tmm>/Krt1<tm1Tmm> PMID:23132931
- Chd2 (chromodomain helicase DNA binding protein 2): Chd2<Gt(RRBO46)Byg>/Chd2<Gt(RRBO46)Byg> PMID:19137022
- Socs3 (suppressor of cytokine signaling 3): Socs3<tm1Robb>/Socs3<tm1Robb> PMID:17510322
- Casp8 (caspase 8): Casp8<tm1Yuan>/Casp8<tm1Yuan> PMID:9729047
- Dlc1 (deleted in liver cancer 1): Dlc1<Gt(XE082)Byg>/Dlc1<Gt(XE082)Byg> PMID:20199662
- Bcl6 (B cell leukemia/lymphoma 6): Bcl6<tm1Sdt>/Bcl6<tm1Sdt> PMID:17526724
- Pknox1 (Pbx/knotted 1 homeobox): Pknox1<Gt(OST71835)Lex>/Pknox1<Gt(OST71835)Lex> PMID:23133585
- Asxl1 (ASXL transcriptional regulator 1): Asxl1<tm1Bc>/Asxl1<tm1Bc> PMID:19861679; Asxl1<tm1.1Mjxu>/Asxl1<+> PMID:24255920
- Spp1 (secreted phosphoprotein 1): Spp1<tm1Rit>/Spp1<tm1Rit> PMID:15845900
- Smarca4 (SWI/SNF related, matrix associated, actin dependent regulator of chromatin, subfamily a, member 4): Smarca4<enu1>/Smarca4<tm1Mag> PMID:16287714
- Spi1 (Spi-1 proto-oncogene): Spi1<tm2.1Dgt>/Spi1<tm2.1Dgt> PMID:15914556; Spi1<tm2Dgt>/Spi1<tm2Dgt> PMID:15914556
- Ube2i (ubiquitin-conjugating enzyme E2I): Ube2i<tm1.1Adej>/Ube2i<+> PMID:16326389
- Bcl6b (B cell CLL/lymphoma 6, member B): Bcl6b<tm2Dent>/Bcl6b<tm2Dent> PMID:17526724; Bcl6b<tm2Dent>/Bcl6b<+> PMID:17526724
- Lbr (lamin B receptor): Lbr<ic-2J>/Lbr<ic-2J> PMID:12490533; Lbr<ic-3J>/Lbr<ic-3J> PMID:12490533; Lbr<lym3>/Lbr<lym3> PMID:22105998
- Tpmt (thiopurine methyltransferase): Tpmt<tm1Rlng>/Tpmt<tm1Rlng> PMID:17510427
- Lig1 (ligase I, DNA, ATP-dependent): Lig1<tm1Dwm>/Lig1<tm1Dwm> PMID:8696349

Identifier: MP:0002429
Synonyms: blood cell abnormalities; blood cell defects
Parent terms: is a abnormal hematopoietic system morphology/development
Child terms with annotated genes: anemia (315); impaired hematopoiesis (57); abnormal hemopoiesis (848)
